Compound: Vardenafil hydrochloride trihydrate
Species: Homo sapiens
Database: DSigDB
Evidence: text mining of abstracts

Genes named with it (12):
- ABCC10 (ATP binding cassette subfamily C member 10): PMID 23024633, 23734196, 24103790, 22578167, 24204804
- ALDH7A1 (aldehyde dehydrogenase 7 family member A1): PMID 22469265, 21762988, 24284467, 22759639, 21048284, 23772681
- AURKB (aurora kinase B): PMID 22590651, 23421435, 21290241, 20487244, 24270408
- CDT1 (chromatin licensing and DNA replication factor 1): PMID 22775210, 21552528, 21552528, 21552528, 24887326, 22578167
- CSF2RA (colony stimulating factor 2 receptor subunit alpha): PMID 22649315, 22590651, 21048284, 20176853, 20102442, 20708839
- DDR2 (discoidin domain receptor tyrosine kinase 2): PMID 23763505, 23987060, 21950284, 22695818, 20925442, 21036463
- LARP1 (La ribonucleoprotein 1, translational regulator): PMID 20233275, 20456213, 21771281, 21143421, 20202105, 20104672
- OPTN (optineurin): PMID 19185976, 19185976, 23765639, 23765639, 20102442, 21290241
- PDE5A (phosphodiesterase 5A): PMID 22462626, 22891586, 24451166, 24991611, 22469265, 19929916
- SEPTIN3 (septin 3): PMID 21883954, 21679304, 22921698, 21546099, 21143421, 20202105
- SIL1 (SIL1 nucleotide exchange factor): PMID 22158147, 20518197, 20967981, 24251448, 24135918
- TNF (tumor necrosis factor): PMID 22503062, 19185976, 19185976, 23765639, 24486698
